# abnormal globus pallidus morphology

Organism: Mus musculus
Source: Mouse Genome Informatics, Mammalian Phenotype annotations of single-gene genotypes

any structural anomaly of one of the basal ganglia involved with control of voluntary movement in the brain; consists of an external and an internal segment

Genes whose perturbation gives this phenotype (8):
- Pdzd8 (PDZ domain containing 8): Pdzd8<tm1b(EUCOMM)Wtsi>/Pdzd8<tm1b(EUCOMM)Wtsi> PMID:35227461
- Htt (huntingtin): Htt<tm1Hay>/Htt<+> PMID:7774020
- Man2b1 (mannosidase 2, alpha B1): Man2b1<tm1Psa>/Man2b1<tm1Psa> PMID:16014715
- Zdhhc13 (zinc finger, DHHC domain containing 13): Zdhhc13<Gt(AC0492)Wtsi>/Zdhhc13<Gt(AC0492)Wtsi> PMID:23077216
- Celsr3 (cadherin, EGF LAG seven-pass G-type receptor 3): Celsr3<tm1Agof>/Celsr3<tm1Agof> PMID:15778712; Celsr3<tm1Mrc>/Celsr3<tm1Mrc> PMID:19332558
- Pcdha: Pcdha<tm3Tyag>/Pcdha<tm3Tyag> PMID:19625505
- Ctnnb1 (catenin beta 1): Ctnnb1<Bfc>/Ctnnb1<+> PMID:24614104
- Zic5 (zinc finger protein of the cerebellum 5): Zic5<tm1Sia>/Zic5<tm1Sia> PMID:15736266

Identifier: MP:0004081
Synonyms: abnormal paleostriatum; abnormal pallidum morphology
Parent terms: is a abnormal diencephalon morphology; is a abnormal basal ganglion morphology
